Cell type: Mesenchymal cells, Brain
Species: Homo sapiens
Database: singleCellBase
Papers: The phenotypes of proliferating glioblastoma cells reside on a single axis of variation | Electrophysiological Maturation of Cerebral Organoids Correlates with Dynamic Morphological and Cellular Development
Tissue: Brain

Markers, PMID 31554641 (3):
HIF1A, CD44, CHI3L1

Markers, PMID 32976764 (5):
ACTA2 BGN CRABP1 DCN ZFHX3
